Curated Gene Ontology annotations of one organism
Evidence codes: ISS sequence or structural similarity

mitochondrial inner membrane (cellular component, GO:0005743)
- MT-CYB (Cytochrome b): located in, ISS

Organism: Dipodomys spectabilis
